Organism: Homo sapiens
Source: DisGeNET, all sources
Class: Disease or Syndrome

Score 0.3 or more (13):
C3, CASP9, HTRA2, JAK2, SOD2, ACVRL1, ADORA1, BAD, ILK, LMNA, SOD1, CYCS, NDRG2

Score 0.1 to 0.3 (205):
APOE MMP9 PPARG TNF VWF ANK1 AQP4 BAX CDK5 HIF1A IGF1 IL1B IL1RN MT2A SERPINE1 PLAT STAT3 TNFRSF1A BECN1 BBC3 ADARB1 PARP1 AGER AGT ANK2
FAS ATP5F1B BCL2 BCL2L2 BNIP3 CAMK2A CASP3 CASP7 CASP8 CAV1 CBL CCNH ENTPD1 CEBPA CHKA CCR6 CREB1 ATF2 CREM CX3CR1 DAXX DBN1 DFFB NQO1 DUSP1
LPAR1 EIF2S1 ELANE ELK1 EP300 EPO ERCC6 ESR1 ESR2 FGFR1 FMR1 G6PD GHSR GJA1 GLRX GOT1 GSR H2AX HTT HNRNPA2B1 HNRNPAB HRH2 HSF1 HSPA5 HSPA8
HSPB1 ICAM1 IKBKB IL10 ITGB3 ITPR1 KCNJ10 KCNK2 LTBP1 MBD1 MBP MDM2 MECP2 MAP3K5 MMP2 MT1A MT3 MYB NEFM NEFH NEFL NF1 NFKB1 NGFR NOS1
NOS3 OGG1 OPA1 PAWR PAX6 PCNA PDE4D PLAU PTAFR PTEN PTGER4 PTN RPS6 CCL2 CCL20 CX3CL1 CXCL12 MAP2K4 SGK1 SLC12A2 TERT TIA1 TIAL1 TRPC6 TRPM2
UCP2 XRCC1 MADD EED MBD2 AIFM1 NRXN1 ADAMTS4 ADAMTS1 MFN2 OPTN NAMPT RACK1 GJB6 MAP4K1 KDM1A BACE1 PPP1R15A SIN3A BEX3 F11R SIRT6 CAB39 MBD3 SMPD3
PPP1R9A MFF SLC17A7 SLC17A6 NGB WNK1 WNK4 WNK2 DUSP16 MAP1LC3A PTPN5 HAVCR2 MCFD2 SLC17A8 TP53 GLA ACTA2 ACTB ACTG1 CALR COL3A1 ELN ENG FBN1 FOXE3
GATA4 GATA6 GDF2 KRAS LOX SMAD3 SMAD4 MAT2A MPL MYBPC3 MYH11 MYLK PIGA PRKG1 HTRA1 SON NR2F2 TGFB2 TGFB3 TGFBR1 TGFBR2 TGFBR3 THPO MFAP5 SH2B3
ZMPSTE24 SMARCAL1 TET2 CRELD1 ANGPTL6

Score below 0.1, mostly text-mined (126):
ABCD2, CYP2C19, GABPA, MTHFR, NFE2L2, BRCA1, CRP, F2, CTSB, ACE, EDN1, F5, F10, GSK3B, NOTCH3, PON3, ABCD3, SELP, THBS1, PLA2G7, PER2, ALB, APOB, ASL, AVP,
BDNF, BSG, CALB1, CAT, CD74, CCR5, CRYGD, CYBB, DHCR24, F3, FABP2, FCN1, FOXO3, GATA3, GCG, GIP, GP1BA, GPX3, GRINA, GZMB, HABP2, SERPIND1, HDAC1, HDAC2, HMOX2,
HSPA1A, HSPA1B, HSPA2, IGFBP3, IL6, ITGA2B, LEP, LTC4S, MAP6, MC4R, MMP1, MMP12, NSF, OLR1, PAPPA, PCSK1, SERPINF1, ABCB1, PIK3CA, PIK3CB, PIK3CD, PIK3CG, SERPINF2, PRL, PROC,
PTGS2, RET, RRAD, S100A12, SELL, SHBG, SLC1A1, SLC4A1, SLC6A1, SPP1, SRP54, SULT1E1, TCF7L2, THBD, TLR4, TNFRSF1B, TTR, VEGFA, NR4A3, WASF1, SELENBP1, MSC, SNCAIP, RAPGEF5, ADAMTS13,
PDCD11, JMJD6, CBX5, CADM1, TXN2, KCNK10, CCHCR1, PBK, DENND11, LRRC4, NMNAT1, IMMP2L, NLRP3, MARCHF3, C1orf52, CADM2, PCSK9, TSPAN33, CIMT, MIR103A1, MIR122, MIR125A, MIR143, MIR195, MIR300,
MIR450B

Disease: Transient Ischemic Attack
UMLS: C0007787
